Organism: Homo sapiens
Source: ChEA3, ARCHS4 co-expression library
Content: the 300 genes whose expression follows the factor's most closely across public RNA-seq samples

Co-expressed genes (300):
AGO4, DYTN, MED12L, SH3BGRL2, ACRBP, WHAMMP2, CCDC175, BEND2, GFI1B, RGS18, DDX11L9, MAP3K7CL, GP6, CAVIN2, MLH3, ANGPT1, GUCY1B1, NT5C3A, LIMS1, CXCR2P1, GUCY1A1, DDX11L10, SELP, PTGS1, LEPROT,
LY6G6F, TUBB1, TMEM40, TREML1, MMD, SMIM5, WHAMMP3, CABP5, SYTL4, ENKUR, RUFY1, PTCRA, TRAPPC3L, DDX11L2, GP1BA, STON2, NAT8B, PAN3, H2AC6, PPBPP2, OGA, GP9, KIF28P, CLEC1B, ALOX12,
ITGA2B, AQP10, SCGB1C2, CFAP161, PLA2G12A, RRM2P3, FAM30B, DDX11L1, PTP4A2P2, DAPP1, MPL, MFAP3L, TMEM91, RSU1, NOG, CMTM5, ELOVL7, PF4V1, GCSAML, SCGB1C1, PTEN, NBAS, PIP4P2, TUBA8, FAXDC2,
NT5M, GLYATL1P1, SH3BGRL, PPBP, LGALSL, PRKAR2B, EFHC2, ESAM, GRAP2, CCT6A3P, PDE5A, METTL21EP, CASP2, TRAPPC2, TNFSF4, HACD4, MSRB3, PCMTD1, RAB37, DAAM1, FRMD3, GNG11, MAX, PF4, GSTA6P,
CNST, FAM30C, DDX11L16, U2AF2, ANKRD28, LIMS3, RGS6, TSPYL1, MEIS2, SPX, NACC1, RPL23AP7, MARCHF2, SNAP23, PTGIR, P2RX1, F2RL3, SLFN14, ZNF185, SSBP2, MFSD2B, TBXA2R, RAB35, TRIM58, LGALS12,
SBSPON, ISY1-RAB43, MIR1199, TCTN2, PEAR1, PAIP2, UPF1, GP1BB, AGBL5, GGTA1P, RGS10, ZBTB20, PRPF19, OST4, CTDSPL, KRTAP12-3, ABO, MOGS, RAB27B, SLC40A1, ZNF542P, BROX, INKA1, KIF2A, ZNF662,
RAPGEF1, BAG6, CHMP4B, TRIM40, CRBN, EIF4G1, DMAC2L, SMPD4P1, YKT6, SKAP2, RAB11A, SOCS2, NOP9, FAM124B, PRUNE1, H3C10, DAZAP1, SRSF6, DNAJC5, GNB2, E2F6P4, MARCKSL1P2, RAD52, TSC22D1, NEUROD1,
TRPC2, CLUH, APH1A, TEX9, TRAF7, OGFR, ARHGAP6, SENP5, ITGB3, MYLK, GRINA, SEC22B, CCT6A2P, MINDY1, SDF4, PCNP, NELFB, FAM76A, GNB5, H2BC21, HTR1F, CEP41, LRRC59, F13A1, SPINK2,
GANAB, TTC7B, RPL7P33, ANAPC2, INTS1, PRKCSH, CD34, DCAKD, MARCHF6, SCFD2, HNRNPAB, PRRC2A, DNM2, PRXL2C, MYCT1, IRAK1, HNRNPUL1, PGRMC1, LASP1, HIRA, CLPTM1, PARVB, TMEM259, EIF3B, PCYT1B,
PCBP1, TRIM28, ARHGDIA, FNIP1, PNPLA6, LY6G6E, LY6G6D, GRB14, SLC35D3, ARL6IP5, MCUR1, PCNX3, MTFR1L, H3-3B, CETP, CACNB2, TRIM25, VARS1, AKR1B15, ZFAND1, SMG5, NPR3, CD226, RAB5C, PSMD3,
NFE2L1, ZNF333, CENPB, RIN2, ZNF598, PPP1R9B, ATXN7L3, SLC60A2P1, HDGF, TSPAN33, ZDHHC5, TOR1AIP2, MTHFD2L, GP5, MT-CYB, SMOX, SART1, ZNF271P, SEPTIN9, SPATA6L, ESRRA, EHBP1L1, TIGD1, ARFGAP1, REXO1,
PRIMPOL, WDR5, SYT14, ZNF385D, EGF, ZDHHC15, CHP1, NCLN, CSNK1G2, GMPR, RNF152, PDZD7, CARM1, BMP6, GCN1, TSPAN2, P4HB, RSPH14, GAS2, CANT1, PLEKHM2, ZNF557, DCAF15, KDM5C, ZBTB7B

Transcription factor: MEIS1 (Meis homeobox 1)
